Organism: Homo sapiens
Source: Probes & Drugs

Targets (6):
- MAPT (microtubule associated protein tau): biochemical pActivity 4.95
- HTT (huntingtin): biochemical pActivity 6.3
- IMPA1 (inositol monophosphatase 1): biochemical pActivity 4.65
- RXFP1 (relaxin family peptide receptor 1): biochemical pActivity 4.4
- MEN1 (menin 1): biochemical pActivity 4.7
- KMT2A (lysine methyltransferase 2A): biochemical pActivity 4.7

Compound: PD232413
